Akodon mollis: curated Gene Ontology annotations
Source: UniProt-GOA
Evidence codes: ISS sequence or structural similarity

mitochondrial inner membrane (cellular component, GO:0005743)
- MT-CYB (Cytochrome b): located in, ISS
